Bordetella pertussis CS: curated Gene Ontology annotations
Source: UniProt-GOA
Evidence codes: ISS sequence or structural similarity

O-palmitoyltransferase activity (molecular function, GO:0016416)
- pagP (Lipid A acyltransferase PagP): enables, ISS

lipid A biosynthetic process (biological process, GO:0009245)
- pagP: involved in, ISS
